# MDAMB231

Organism: Homo sapiens
Source: Harmonizome dataset CCLE Cell Line Gene Mutation Profiles
Set type: cell line
Association: gene-cell line associations by mutation of gene in cell line
Measurement: gene mutation by hybrid capture sequencing

Genes (92):
- PIK3C2G (phosphatidylinositol-4-phosphate 3-kinase catalytic subunit type 2 gamma)
- MSH3 (mutS homolog 3)
- PDE4DIP (phosphodiesterase 4D interacting protein)
- CDH2 (cadherin 2)
- ATP11A (ATPase phospholipid transporting 11A)
- PGR (progesterone receptor)
- ABCA3 (ATP binding cassette subfamily A member 3)
- ALPK1 (alpha kinase 1)
- PER1 (period circadian regulator 1)
- NOTCH3 (notch receptor 3)
- ZNF423 (zinc finger protein 423)
- TPR (translocated promoter region, nuclear basket protein)
- ADAM17 (ADAM metallopeptidase domain 17)
- CACNB2 (calcium voltage-gated channel auxiliary subunit beta 2)
- TNFRSF1B (TNF receptor superfamily member 1B)
- FLI1 (Fli-1 proto-oncogene, ETS transcription factor)
- PMS1 (PMS1 homolog 1, mismatch repair system component)
- CDK11B (cyclin dependent kinase 11B)
- EPHA6 (EPH receptor A6)
- SORL1 (sortilin related receptor 1)
- RECQL4 (RecQ like helicase 4)
- BRAF (B-Raf proto-oncogene, serine/threonine kinase)
- KLK7 (kallikrein related peptidase 7)
- CILK1 (ciliogenesis associated kinase 1)
- TLN1 (talin 1)
- GRK6 (G protein-coupled receptor kinase 6)
- MAP3K9 (mitogen-activated protein kinase kinase kinase 9)
- CDC42BPA (CDC42 binding protein kinase alpha)
- PRKDC (protein kinase, DNA-activated, catalytic subunit)
- CNTN6 (contactin 6)
- TRIO (trio Rho guanine nucleotide exchange factor)
- LRRK2 (leucine rich repeat kinase 2)
- MAF (MAF bZIP transcription factor)
- GRIA3 (glutamate ionotropic receptor AMPA type subunit 3)
- EIF4EBP1 (eukaryotic translation initiation factor 4E binding protein 1)
- NCAPD3 (non-SMC condensin II complex subunit D3)
- ETV1 (ETS variant transcription factor 1)
- MMP1 (matrix metallopeptidase 1)
- TTN (titin)
- STK38 (serine/threonine kinase 38)
- MST1R (macrophage stimulating 1 receptor)
- ACACA (acetyl-CoA carboxylase alpha)
- ALPK2 (alpha kinase 2)
- PDGFRA (platelet derived growth factor receptor alpha)
- AKAP12 (A-kinase anchoring protein 12)
- PAX3 (paired box 3)
- VEGFC (vascular endothelial growth factor C)
- NR1H2 (nuclear receptor subfamily 1 group H member 2)
- DACH1 (dachshund family transcription factor 1)
- MYCL (MYCL proto-oncogene, bHLH transcription factor)
- GUCY2C (guanylate cyclase 2C)
- RPS6KA5 (ribosomal protein S6 kinase A5)
- RPS6KL1 (ribosomal protein S6 kinase like 1)
- RBL1 (RB transcriptional corepressor like 1)
- ADGRB3 (adhesion G protein-coupled receptor B3)
- PCSK7 (proprotein convertase subtilisin/kexin type 7)
- ASPH (aspartate beta-hydroxylase)
- CAD (carbamoyl-phosphate synthetase 2, aspartate transcarbamylase, and dihydroorotase)
- NF2 (NF2, moesin-ezrin-radixin like (MERLIN) tumor suppressor)
- PCDH15 (protocadherin related 15)
- ILK (integrin linked kinase)
- CLTCL1 (clathrin heavy chain like 1)
- CEP43 (centrosomal protein 43)
- ADAMTS19 (ADAM metallopeptidase with thrombospondin type 1 motif 19)
- KSR2 (kinase suppressor of ras 2)
- NPM1 (nucleophosmin 1)
- DYRK2 (dual specificity tyrosine phosphorylation regulated kinase 2)
- HIF1A (hypoxia inducible factor 1 subunit alpha)
- HMMR (hyaluronan mediated motility receptor)
- FBXO43 (F-box protein 43)
- TP63 (tumor protein p63)
- WNK1 (WNK lysine deficient protein kinase 1)
- NCOA3 (nuclear receptor coactivator 3)
- KRAS (KRas proto-oncogene, GTPase)
- TRIM37 (tripartite motif containing 37)
- TLK1 (tousled like kinase 1)
- CASP6 (caspase 6)
- ADAM28 (ADAM metallopeptidase domain 28)
- TP53 (tumor protein p53)
- NCAM1 (neural cell adhesion molecule 1)
- MAP3K14 (mitogen-activated protein kinase kinase kinase 14)
- TCF21 (transcription factor 21)
- SACS (sacsin molecular chaperone)
- TMEM123 (transmembrane protein 123)
- MAML3 (mastermind like transcriptional coactivator 3)
- MAPKBP1 (mitogen-activated protein kinase binding protein 1)
- LRP1B (LDL receptor related protein 1B)
- TEC (tec protein tyrosine kinase)
- NF1 (neurofibromin 1)
- MAP3K19 (mitogen-activated protein kinase kinase kinase 19)
- ITPR2 (inositol 1,4,5-trisphosphate receptor type 2)
- AKAP9 (A-kinase anchoring protein 9)
